Organism: Homo sapiens
Source: Enrichr library Virus-Host PPI P-HIPSTer 2020
Set type: human proteins that interact, or are predicted to interact, with a virus or viral protein
Resource: http://phipster.org/

Genes (134):
STK32A, RBCK1, GSTA4, EP300, RGS9BP, STAT1, GRB2, PIK3R2, KCNK18, H2BW2, CHMP7, EZR, YWHAB, GGNBP1, UBL5, UBXN11, BAG4, UBL4A, FRMD4B, PFDN1, SPTBN4, DAXX, POU6F2, TSNARE1, FRMD3,
KALRN, PIK3R3, IQCF2, TECRL, MTSS1, CCDC87, ESR1, STAT3, PPP1R2B, XPO1, SPTA1, KCNK1, TAP2, BANF2, TMUB2, BAG5, IQUB, UHRF2, SUMO2, ATP5MC3, IQCF3, TOM1, YWHAZ, HSPA8, HERPUD2,
CUL3, FAF1, LRPAP1, FRMD7, RAD23B, NPAS1, SPTBN1, UBC, UHRF1, YWHAG, MYLIP, CUL1, YWHAE, ATP5MC2, P08107, UBQLN1, ARHGEF38, ISG15, UBL4B, ATP1B1, MAFB, ROCK1, TAL1, ABI1, IQCF5,
UBXN2A, TARS1, UBXN2B, GRK3, RPS27A, KRT9, TUBA1B, PYCR1, TUBA1A, UBQLN3, UQCR11, ATP6V0C, MSN, STX1A, SEC61G, RAD23A, YWHAQ, SDE2, TPM4, CHRFAM7A, PKN3, TUBA1C, SQSTM1, STX1B, H2AX,
SRC, STMN4, SCN9A, UBB, FAU, BAG3, UBTD1, PIK3R1, ATP5MC1, TPM1, HMGB3, CHRNA7, MTSS2, GMIP, TMEM14C, UBTD2, SFN, UBQLN4, CTNNA2, MIDN, CASK, GSTA5, ANKUB1, GABRD, PPFIA4,
FERMT2, HSPA4, CHRNA1, BANF1, NEDD8, RGS9, UBD, GTF2I, YWHAH

Set: Rotavirus A NSP4
